Organism: Macaca mulatta
Source: Gene Ontology annotations
Aspect: molecular function
Evidence codes: IBA biological aspect of ancestor; IEA electronic annotation

Genes annotated directly (2):
- MMGT1 (membrane magnesium transporter 1): enables, IEA
- SLC11A2 (solute carrier family 11 member 2): enables, IEA; IBA

GO term: cobalt ion transmembrane transporter activity
Enables the transfer of cobalt (Co2+) ions from one side of a membrane to the other.
Identifier: GO:0015087
Parent terms: is a transition metal ion transmembrane transporter activity
